alkaline phosphatase activity
Gallus gallus, Gene Ontology annotations

Catalysis of the reaction: a phosphate monoester + H2O = an alcohol + phosphate, with an alkaline pH optimum.

Identifier: GO:0004035
Parent terms: is a phosphatase activity
Aspect: molecular function
Evidence codes: IBA biological aspect of ancestor; IDA direct assay; IEA electronic annotation

Genes annotated directly (3):
- ALPL (alkaline phosphatase, biomineralization associated): enables, IDA PMID:20026305; IEA; IBA
- ALPI (alkaline phosphatase, intestinal): enables, IEA; IBA
- ALPIL (alkaline phosphatase, intestinal like): enables, IEA; IBA
